microRNA set: aminoacyl-tRNA synthetase multienzyme complex (GO:0017101)
Species: Homo sapiens
Database: miEAA, GO Annotations indirect mature

microRNAs (174):
hsa-miR-15b-5p, hsa-miR-627-3p, hsa-miR-129-5p, hsa-miR-6509-3p, hsa-miR-378a-5p, hsa-miR-16-5p, hsa-miR-186-5p, hsa-miR-4514, hsa-miR-6848-3p, hsa-miR-320b, hsa-miR-223-5p, hsa-miR-216a-3p, hsa-miR-1277-5p, hsa-miR-1303, hsa-miR-4692, hsa-miR-4673, hsa-miR-4716-5p, hsa-miR-128-3p, hsa-miR-122-3p, hsa-miR-6727-3p, hsa-miR-8055, hsa-miR-3663-5p, hsa-miR-4722-3p, hsa-miR-4781-3p, hsa-miR-616-5p,
hsa-miR-3155a, hsa-miR-218-5p, hsa-miR-1228-3p, hsa-miR-5582-5p, hsa-miR-744-5p, hsa-miR-185-5p, hsa-miR-320a-3p, hsa-miR-193b-5p, hsa-miR-320d, hsa-miR-4266, hsa-miR-887-5p, hsa-miR-5187-5p, hsa-miR-3691-3p, hsa-miR-6773-3p, hsa-miR-7977, hsa-miR-5089-5p, hsa-miR-6131, hsa-miR-493-3p, hsa-miR-371a-5p, hsa-miR-424-5p, hsa-miR-5092, hsa-miR-383-3p, hsa-miR-3187-3p, hsa-miR-342-3p, hsa-miR-155-5p,
hsa-miR-4768-5p, hsa-miR-320c, hsa-miR-99a-5p, hsa-miR-1972, hsa-miR-5011-3p, hsa-miR-9-5p, hsa-miR-324-5p, hsa-miR-6808-5p, hsa-miR-4645-5p, hsa-miR-4435, hsa-miR-541-5p, hsa-miR-483-5p, hsa-miR-192-5p, hsa-miR-96-5p, hsa-miR-6728-5p, hsa-miR-6765-5p, hsa-miR-588, hsa-miR-183-5p, hsa-miR-3155b, hsa-miR-4726-5p, hsa-miR-499a-5p, hsa-miR-450b-3p, hsa-miR-1304-5p, hsa-let-7b-5p, hsa-miR-6895-5p,
hsa-miR-3122, hsa-miR-24-3p, hsa-miR-193a-5p, hsa-miR-6812-3p, hsa-miR-484, hsa-miR-17-5p, hsa-miR-1182, hsa-miR-940, hsa-miR-5011-5p, hsa-miR-92a-3p, hsa-miR-192-3p, hsa-miR-323b-3p, hsa-miR-6740-5p, hsa-miR-101-5p, hsa-miR-450a-1-3p, hsa-miR-769-3p, hsa-miR-140-3p, hsa-miR-6513-5p, hsa-miR-1976, hsa-miR-193b-3p, hsa-miR-4666b, hsa-miR-6893-5p, hsa-miR-6843-3p, hsa-miR-26b-5p, hsa-miR-4779,
hsa-miR-6845-3p, hsa-miR-190a-3p, hsa-miR-1208, hsa-miR-411-5p, hsa-miR-1305, hsa-miR-4701-5p, hsa-miR-340-5p, hsa-miR-4432, hsa-miR-4279, hsa-miR-6801-5p, hsa-miR-1827, hsa-miR-651-5p, hsa-miR-4429, hsa-miR-1226-3p, hsa-miR-92b-3p, hsa-miR-222-3p, hsa-miR-5590-3p, hsa-miR-3671, hsa-miR-142-5p, hsa-let-7a-5p, hsa-miR-372-5p, hsa-miR-4763-3p, hsa-miR-766-5p, hsa-miR-106b-5p, hsa-miR-511-3p,
hsa-miR-331-3p, hsa-miR-197-3p, hsa-miR-34a-5p, hsa-miR-373-5p, hsa-miR-4269, hsa-miR-615-3p, hsa-miR-1264, hsa-miR-181a-2-3p, hsa-miR-877-3p, hsa-miR-100-5p, hsa-miR-3913-5p, hsa-miR-4753-3p, hsa-miR-4423-3p, hsa-miR-130b-5p, hsa-miR-365a-3p, hsa-miR-339-5p, hsa-miR-412-3p, hsa-miR-5584-5p, hsa-miR-371b-5p, hsa-miR-607, hsa-miR-6873-3p, hsa-miR-10a-5p, hsa-miR-568, hsa-miR-892c-5p, hsa-miR-5693,
hsa-miR-4436b-5p, hsa-miR-215-5p, hsa-miR-505-5p, hsa-miR-4695-5p, hsa-miR-21-5p, hsa-miR-3681-3p, hsa-miR-6715b-5p, hsa-miR-4284, hsa-miR-652-3p, hsa-miR-196b-5p, hsa-miR-4755-3p, hsa-miR-548s, hsa-miR-6832-5p, hsa-miR-3133, hsa-miR-8087, hsa-miR-1207-5p, hsa-miR-215-3p, hsa-miR-6758-3p, hsa-miR-296-3p, hsa-miR-5587-5p, hsa-miR-6747-3p, hsa-miR-6833-3p, hsa-miR-6873-5p, hsa-miR-4640-5p
